# stress-induced childhood-onset neurodegeneration with variable ataxia and seizures

Organism: Mus musculus
Source: Alliance of Genome Resources disease annotations
Evidence codes: IEA electronic annotation

A neurodegenerative disease characterized by variable ataxia and seizures, has material basis in homozygous mutation in the ADPRHL2 gene on chromosome 1p34, and has symptom seizures, muscle weakness, giat ataxia, impaired speech, hearing loss, and cerebellar atrophy.

Associated genes (2):
- Adprs (ADP-ribosylserine hydrolase): implicated via orthology, IEA based on ADPRS (Hsa)
- Parg (poly (ADP-ribose) glycohydrolase): implicated via orthology, IEA based on Parg (Dme)

Identifier: DOID:0070352
Synonyms: ADPRHL2-RELATED DISORDER; ADPRS-RELATED CONDITION; CONDSIAS; NEURODEGENERATION, CHILDHOOD-ONSET, STRESS-INDUCED, WITH VARIABLE ATAXIA AND SEIZURES
Parent terms: is a autosomal recessive disease; is a neurodegenerative disease; is a epilepsy; is a Ataxia
